GO term: positive regulation of chromosome organization
Species: Canis lupus familiaris
Database: Gene Ontology annotations
Description: Any process that activates or increases the frequency, rate or extent of chromosome organization.
Identifier: GO:2001252
Synonyms: positive regulation of chromosome organisation
Parent terms: is a positive regulation of organelle organization; is a regulation of chromosome organization
Regulates: positively regulates chromosome organization
Child terms with annotated genes: positive regulation of telomere maintenance (24); positive regulation of sister chromatid cohesion (6); positive regulation of mitotic sister chromatid segregation (4); positive regulation of chromatin organization (2); positive regulation of chromosome condensation (3)
Aspect: biological process
Evidence codes: IEA electronic annotation

Genes annotated directly (2):
- LIG4 (DNA ligase 4): involved in, IEA
- SHCBP1L (SHC binding and spindle associated 1 like): involved in, IEA

Further genes annotated to more specific terms (39):
FBXO4, TERF2, ACTR8, SLF2, PPP1R10, SMC2, NCAPG, DHX36, RUVBL1, NABP2, TNKS, INO80C, TFPT, SIRT6, INO80D, NUMA1, ATM, SLX4, INO80, RAD21, CDK2, SKA3, BUB1, RUVBL2, TNKS2,
RAD50, NFRKB, MACROH2A1, SLF1, NCAPD2, GNL3, RTEL1, TPR, SLX1A, MAD2L1BP, YY1, CDK1, FEN1, MRE11
